Disease: cataract 16 multiple types
Species: Xenopus laevis
Database: Alliance of Genome Resources disease annotations
Description: A cataract that has material basis in heterozygous or homozygous mutation in the CRYAB gene on chromosome 11q.
Identifier: DOID:0110250
Synonyms: CATARACT, CONGENITAL LAMELLAR; CTRCT16
Parent terms: is a autosomal dominant disease; is a autosomal recessive disease; is a cataract
Evidence codes: IEA electronic annotation

Associated genes (2):
- cryab.L (crystallin alpha B L homeolog): implicated via orthology, IEA based on CRYAB (Hsa)
- cryab.S (crystallin alpha B S homeolog): implicated via orthology, IEA based on CRYAB (Hsa)
